Organism: Homo sapiens
Source: Harmonizome dataset Reactome Pathways 2024
Set type: pathway
Association: protein-pathway associations from curated pathways
Measurement: association by literature curation

Genes (16):
ITPR1, ITPR2, ITPR3, ORAI1, ORAI2, P2RX1, P2RX2, P2RX3, P2RX4, P2RX5, P2RX6, P2RX7, STIM1, TRPC3, TRPC6, TRPC7

Gene list: Elevation of cytosolic Ca2+ levels
Link: https://reactome.org/PathwayBrowser/#/R-HSA-139853
